LOW-HIGH-LOW
Homo sapiens, Enrichr library Enrichr Users Contributed Lists 2020

Set type: gene lists contributed by users
Resource: https://maayanlab.cloud/Enrichr

Genes (37):
ABCD3, ABTB2, ADCK1, AP1S1, ARF3, CEP89, DAG1, DRC4, ERAL1, FPGS, FRMD8, FRMD8P1, G6PC3, GFM2, HCCS, IRS1, KIF23, LIFR, MAP1B, NUF2, PLEKHF2, PLIN2, POGLUT1, PRR5, REEP4,
RTEL1, SACK1D, SCHIP1, SDR39U1, SLC39A9, SLIT3, SPINT2, TBC1D20, TSEN54, TSNAX, UBE2C, WFDC2
